# abnormal malleus morphology

Organism: Mus musculus (genes given as human orthologs)
Source: Harmonizome dataset MPO Gene-Phenotype Associations
Set type: phenotype
Association: gene-phenotype associations from phenotyping studies of knockout mice
Measurement: association by various assays depending on phenotype

any structural anomaly of the largest of the three auditory ossicles, which resembles a club or hammer (Mammalian Phenotype Ontology, MP_0000029)

Genes (29):
- HOXA1 (homeobox A1)
- DLX5 (distal-less homeobox 5)
- FOXI3 (forkhead box I3)
- ANKH (ANKH inorganic pyrophosphate transport regulator)
- FOXC2 (forkhead box C2)
- HOXA2 (homeobox A2)
- ISL1 (ISL LIM homeobox 1)
- PBX1 (PBX homeobox 1)
- TFAP2A (transcription factor AP-2 alpha)
- OTX2 (orthodenticle homeobox 2)
- MSX1 (msh homeobox 1)
- EYA1 (EYA transcriptional coactivator and phosphatase 1)
- NKX3-2 (NK3 homeobox 2)
- TNFRSF11B (TNF receptor superfamily member 11b)
- GDF6 (growth differentiation factor 6)
- ECE1 (endothelin converting enzyme 1)
- EMX2 (empty spiracles homeobox 2)
- PRRX1 (paired related homeobox 1)
- EDNRA (endothelin receptor type A)
- FGFR1 (fibroblast growth factor receptor 1)
- TSHZ1 (teashirt zinc finger homeobox 1)
- CHD7 (chromodomain helicase DNA binding protein 7)
- ROR2 (ROR family WNT receptor 2)
- FGFR3 (fibroblast growth factor receptor 3)
- SIX1 (SIX homeobox 1)
- NOG (noggin)
- GSC (goosecoid homeobox)
- TBX1 (T-box transcription factor 1)
- HAND2 (heart and neural crest derivatives expressed 2)

Link: http://www.informatics.jax.org/searches/Phat.cgi?id=MP:0000029
